# negative regulation of peptide hormone secretion

Organism: Homo sapiens
Source: Harmonizome dataset GO Biological Process Annotations
Set type: biological process
Association: gene-biological process associations from curated gene annotations
Measurement: association by literature curation

Any process that decreases the rate, frequency, or extent of the regulated release of a peptide hormone from secretory granules. (Gene Ontology, GO_0090278)

Genes (35):
- ACVR1C (activin A receptor type 1C)
- ADRA2A (adrenoceptor alpha 2A)
- BMP8A (bone morphogenetic protein 8a)
- CARTPT (CART prepropeptide)
- CRH (corticotropin releasing hormone)
- CRHBP (corticotropin releasing hormone binding protein)
- DRD2 (dopamine receptor D2)
- FAM3D (FAM3 metabolism regulating signaling molecule D)
- FKBP1B (FKBP prolyl isomerase 1B)
- GHRL (ghrelin and obestatin prepropeptide)
- GHSR (growth hormone secretagogue receptor)
- HADH (hydroxyacyl-CoA dehydrogenase)
- HMGCR (3-hydroxy-3-methylglutaryl-CoA reductase)
- INHBB (inhibin subunit beta B)
- IRS1 (insulin receptor substrate 1)
- KCNJ11 (potassium inwardly rectifying channel subfamily J member 11)
- LEP (leptin)
- MIDN (midnolin)
- NDUFAF2 (NADH:ubiquinone oxidoreductase complex assembly factor 2)
- NPFF (neuropeptide FF-amide peptide precursor)
- PDE8B (phosphodiesterase 8B)
- PFKL (phosphofructokinase, liver type)
- PIM3 (Pim-3 proto-oncogene, serine/threonine kinase)
- PPP3CA (protein phosphatase 3 catalytic subunit alpha)
- PRKN (parkin RBR E3 ubiquitin protein ligase)
- PSMD9 (proteasome 26S subunit, non-ATPase 9)
- PTPN11 (protein tyrosine phosphatase non-receptor type 11)
- REST (RE1 silencing transcription factor)
- SFRP1 (secreted frizzled related protein 1)
- SIRT4 (sirtuin 4)
- SREBF1 (sterol regulatory element binding transcription factor 1)
- STXBP5L (syntaxin binding protein 5L)
- SYTL4 (synaptotagmin like 4)
- UCP2 (uncoupling protein 2)
- UTS2 (urotensin 2)

Link: http://amigo.geneontology.org/amigo/term/GO:0090278
